GOMF_DOUBLE_STRANDED_DNA_EXODEOXYRIBONUCLEASE_ACTIVITY
Mus musculus, MSigDB 2026.2.Mm, GO molecular function

double-stranded DNA exodeoxyribonuclease activity

Exact source: GO:0008309

Members (6):
Apex1, Trex1, Trex2, Apex2, Exo1, Rad9a
